Organism: Canis lupus familiaris
Source: Gene Ontology annotations
Aspect: cellular component
Evidence codes: IBA biological aspect of ancestor; IEA electronic annotation

Genes annotated directly (7):
- A0A8I3Q5C3: part of, IBA
- SLC25A31 (solute carrier family 25 member 31): part of, IBA; IEA
- SLC25A5 (solute carrier family 25 member 5): part of, IBA
- SLC25A4 (solute carrier family 25 member 4): part of, IBA; IEA
- SLC25A6 (solute carrier family 25 member 6): part of, IBA
- SPG7 (SPG7 matrix AAA peptidase subunit, paraplegin): part of, IEA
- PPIF (peptidylprolyl isomerase F): part of, IBA; IEA

GO term: mitochondrial permeability transition pore complex
A protein complex that connects the inner and outer membranes of animal mitochondria and acts as a pore that can open transiently to allow free diffusion of solutes between the mitochondrial matrix and the cytosol. The pore complex is formed of the voltage-dependent anion channel (VDAC), the adenine nucleotide translocase (ANT) and cyclophilin-D (CyP-D).
Identifier: GO:0005757
Synonyms: mitochondrial PT pore complex; MPTP complex
Parent terms: is a pore complex; is a mitochondrial protein-containing complex; part of mitochondrial envelope
